Organism: Mus musculus
Source: Mouse Genome Informatics, Mammalian Phenotype annotations of single-gene genotypes

Genes whose perturbation gives this phenotype (1):
- Slc9a6 (solute carrier family 9 (sodium/hydrogen exchanger), member 6): Slc9a6<tm1Dgen>/Slc9a6<tm1Dgen> PMID:21964919

Further genes annotated to more specific terms (9):
Apoe Dhcr7 Fuca1 Hfe Mbp Mecp2 Npc1 Sc5d Srebf2

Phenotype: abnormal brain cholesterol level
aberrant amount in the brain of the principal sterol of vertebrates and the precursor of many steroids, including bile acids and steroid hormones; it is a component of the plasma membrane lipid bilayer and of plasma lipoproteins and can be found in all animal tissues
Identifier: MP:0012779
Parent terms: is a abnormal brain morphology; is a abnormal cholesterol level
Child terms with annotated genes: decreased brain cholesterol level (7); increased brain cholesterol level (3)
